Organism: Xenopus tropicalis
Source: Alliance of Genome Resources disease annotations
Evidence codes: IEA electronic annotation

Associated genes (1):
- ccdc50 (coiled-coil domain containing 50): implicated via orthology, IEA based on CCDC50 (Hsa)

Disease: autosomal dominant nonsyndromic deafness 44
An autosomal dominant nonsyndromic deafness that is characterized postlingual onset with low to mild frequency progressive hearing loss and has material basis in mutation in the CCDC50 gene on chromosome 3q28.
Identifier: DOID:0110569
Synonyms: autosomal dominant deafness 44; AUTOSOMAL DOMINANT NONSYNDROMIC HEARING LOSS 44; CCDC50-RELATED CONDITION; DFNA44
Parent terms: is a autosomal dominant nonsyndromic deafness
